Organism: Homo sapiens
Source: Gene Ontology annotations
Aspect: molecular function
Evidence codes: IBA biological aspect of ancestor; IEA electronic annotation; TAS traceable author statement

Genes annotated directly (1):
- BTD: enables, TAS; IEA; IBA

GO term: biotinidase activity
Catalysis of the reaction: biotin amide + H2O = biotin + NH3.
Identifier: GO:0047708
Parent terms: is a hydrolase activity, acting on carbon-nitrogen (but not peptide) bonds, in linear amides
